# 19555670-Table2a

Organism: Homo sapiens
Source: Harmonizome dataset GeneSigDB Published Gene Signatures
Set type: PubMedID
Association: gene-PubMedID associations by PubMedID of publication reporting gene signature
Measurement: association by data aggregation

Genes (18):
H2AC6 H3C8 H2BC12 RGS2 H3C10 PPP1R15A RGS5 CDKN1A SAT1 EIF1 H2AC19 HSPA1B H1-10 JUND H3C4 HSPA6 H1-2 H2AC8

Study: PMID:19555670
Link: http://genesigdb.org/genesigdb/signaturedetail.jsp?signatureId=19555670-Table2a
